# positive regulation of long-chain fatty acid import across plasma membrane

Organism: Gallus gallus
Source: Gene Ontology annotations
Aspect: biological process
Evidence codes: IBA biological aspect of ancestor

Any process that increases the rate, frequency or extent of plasma membrane long-chain fatty acid transport. Plasma membrane long-chain fatty acid transport is the directed movement of long-chain fatty acids across the plasma membrane. A long-chain fatty acid has an aliphatic tail containing 13 to 22 carbons.

Genes annotated directly (1):
- ACSL5 (acyl-CoA synthetase long-chain family member 5): involved in, IBA

Identifier: GO:0010747
Synonyms: positive regulation of plasma membrane long-chain fatty acid transport
Parent terms: is a regulation of long-chain fatty acid import across plasma membrane; is a positive regulation of transmembrane transport; is a positive regulation of long-chain fatty acid import into cell
Regulates: positively regulates long-chain fatty acid import across plasma membrane
